Organism: Homo sapiens
Source: Harmonizome dataset HMDB Metabolites of Enzymes
Set type: metabolite
Association: protein-metabolite associations by manual literature curation
Measurement: association by literature curation

Genes (8):
AGK MGLL ENPP6 ACP6 MOGAT2 MOGAT3 LIPE MOGAT1

Set: MG(0:0/20:2(11Z,14Z)/0:0)
Link: http://www.hmdb.ca/metabolites/HMDB11544
